# keratosis pilaris atrophicans

Organism: Homo sapiens
Source: Rat Genome Database disease ontology annotations
Evidence codes: IAGP association of genotype and phenotype

An ichthyosis that is characterized by perifollicular keratosis and inflammation that progresses to atrophy and scarring of the facial skin.

Genes annotated directly (1):
- LRP1 (LDL receptor related protein 1): IAGP from ClinVar; IAGP from OMIM; IAGP from ClinVar PMID:25741868; 1 more

Further genes annotated to more specific terms (1):
- MBTPS2 (membrane bound transcription factor peptidase, site 2)

Identifier: DOID:0080751
Synonyms: KPA
Parent terms: is a autosomal recessive disease; is a ichthyosis
Child terms with annotated genes: keratosis follicularis spinulosa decalvans (1)
